hereditary spastic paraplegia 57
Xenopus tropicalis, Alliance of Genome Resources disease annotations

A hereditary spastic paraplegia that has material basis in mutation in the TFG gene on chromosome 3q12.

Identifier: DOID:0110809
Synonyms: autosomal recessive spastic paraplegia 57; autosomal recessive spastic paraplegia type 57; SPG57
Parent terms: is a autosomal recessive disease; is a hereditary spastic paraplegia
Evidence codes: IEA electronic annotation

Associated genes (1):
- tfg (trafficking from ER to golgi regulator): implicated via orthology, IEA based on TFG (Hsa)
